# B-cell lymphomas

Organism: Homo sapiens
Source: Enrichr library Rare Diseases AutoRIF Gene Lists
Set type: genes associated with a disease
Resource: https://amp.pharm.mssm.edu/geneshot/

Genes (102):
- ABL1 (ABL proto-oncogene 1, non-receptor tyrosine kinase)
- ALK (ALK receptor tyrosine kinase)
- ANG (angiogenin)
- ATM (ATM serine/threonine kinase)
- BAD (BCL2 associated agonist of cell death)
- BAX (BCL2 associated X, apoptosis regulator)
- BCL10 (BCL10 immune signaling adaptor)
- BCL2 (BCL2 apoptosis regulator)
- BCL2L1 (BCL2 like 1)
- BCL6 (BCL6 transcription repressor)
- BCR (BCR activator of RhoGEF and GTPase)
- BID (BH3 interacting domain death agonist)
- BRAF (B-Raf proto-oncogene, serine/threonine kinase)
- BTK (Bruton tyrosine kinase)
- CARD11 (caspase recruitment domain family member 11)
- CARS1 (cysteinyl-tRNA synthetase 1)
- CASP3 (caspase 3)
- CASP8 (caspase 8)
- CCK (cholecystokinin)
- CCNB1 (cyclin B1)
- CCND1 (cyclin D1)
- CD163 (CD163 molecule)
- CD19 (CD19 molecule)
- CD22 (CD22 molecule)
- CD27 (CD27 molecule)
- CD274 (CD274 molecule)
- CD28 (CD28 molecule)
- CD34 (CD34 molecule)
- CD38 (CD38 molecule)
- CD4 (CD4 molecule)
- CD40 (CD40 molecule)
- CD44 (CD44 molecule (IN blood group))
- CD5 (CD5 molecule)
- CD68 (CD68 molecule)
- CD7 (CD7 molecule)
- CD79A (CD79a molecule)
- CD79B (CD79b molecule)
- CDK4 (cyclin dependent kinase 4)
- CDKN2A (cyclin dependent kinase inhibitor 2A)
- CREBBP (CREB binding lysine acetyltransferase)
- CRLF2 (cytokine receptor like factor 2)
- CXCL12 (C-X-C motif chemokine ligand 12)
- CXCR4 (C-X-C motif chemokine receptor 4)
- CXCR5 (C-X-C motif chemokine receptor 5)
- EBF1 (EBF transcription factor 1)
- EFS (embryonal Fyn-associated substrate)
- EGFR (epidermal growth factor receptor)
- EP300 (EP300 lysine acetyltransferase)
- ETV6 (ETS variant transcription factor 6)
- EZH2 (enhancer of zeste 2 polycomb repressive complex 2 subunit)
- FAS (Fas cell surface death receptor)
- FOXP1 (forkhead box P1)
- FOXP3 (forkhead box P3)
- GAN (gigaxonin)
- HEBP1 (heme binding protein 1)
- HMOX1 (heme oxygenase 1)
- HP (haptoglobin)
- IKZF1 (IKAROS family zinc finger 1)
- IL10 (interleukin 10)
- IL21 (interleukin 21)
- IL6 (interleukin 6)
- IRF4 (interferon regulatory factor 4)
- JAK1 (Janus kinase 1)
- JAK2 (Janus kinase 2)
- KIT (KIT proto-oncogene, receptor tyrosine kinase)
- KRAS (KRas proto-oncogene, GTPase)
- LPL (lipoprotein lipase)
- MALT1 (MALT1 paracaspase)
- MCL1 (MCL1 apoptosis regulator, BCL2 family member)
- MKI67 (marker of proliferation Ki-67)
- MSC (musculin)
- MTOR (mechanistic target of rapamycin kinase)
- MUM1
- MYC (MYC proto-oncogene, bHLH transcription factor)
- MYD88 (MYD88 innate immune signal transduction adaptor)
- NFE2L2 (NFE2 like bZIP transcription factor 2)
- NODAL (nodal growth differentiation factor)
- NOTCH1 (notch receptor 1)
- PAX5 (paired box 5)
- PBX1 (PBX homeobox 1)
- PCNA (proliferating cell nuclear antigen)
- PDCD1 (programmed cell death 1)
- POLE (DNA polymerase epsilon, catalytic subunit)
- PRDM1 (PR/SET domain 1)
- PTEN (phosphatase and tensin homolog)
- PTGS2 (prostaglandin-endoperoxide synthase 2)
- REL (REL proto-oncogene, NF-kB subunit)
- REN (renin)
- RHO (rhodopsin)
- RUNX1 (RUNX family transcription factor 1)
- SCT (secretin)
- SIRT1 (sirtuin 1)
- SRC (SRC proto-oncogene, non-receptor tyrosine kinase)
- STAT1 (signal transducer and activator of transcription 1)
- STAT3 (signal transducer and activator of transcription 3)
- SYK (spleen associated tyrosine kinase)
- TCF3 (transcription factor 3)
- TLE5 (TLE family member 5, transcriptional modulator)
- TNF (tumor necrosis factor)
- TNFAIP3 (TNF alpha induced protein 3)
- TP53 (tumor protein p53)
- XIAP (X-linked inhibitor of apoptosis)
